Organism: Homo sapiens
Source: Enrichr library Rummagene kinases
Set type: gene sets mined from supplementary tables of open-access papers
Resource: https://rummagene.com/

Genes (55):
BTNL2 GPSM3 PLA2R1 SKIC2 C4B CYP21A1P PPT2 DDAH2 LY75-CD302 HLA-DQA2 HLA-DRB4 ABHD16A PRRT1 EHMT2 MSH5 C2 NELFE LY6G5C ATF6B TSBP1 HSPA1A WHR1 C4B_2 SLC44A4 PBX2
RNF5 C4A HLA-DRB1 CFB LY6G6F NOTCH4 CYP21A2 VWA7 UPP2 HSPA1L HLA-DQB1 HSPA1B DAPL1 VARS1 LY6G6C HLA-DRA PKP4 HLA-DQA1 HLA-DRB3 HLA-DQB2 FKBPL HLA-DRB5 TANC1 DXO RBMS1
ITGB6 CD302 MPIG6B LY75 CLIC1

Gene set: PMC7825356-8844261.f3.docx-275-ACVR1 ACVR1
Study: PMC7825356
